thiamine diphosphokinase activity
Homo sapiens, Gene Ontology annotations

Catalysis of the reaction: ATP + thiamine = AMP + thiamine diphosphate.

Identifier: GO:0004788
Synonyms: thiamin diphosphokinase activity; thiamin pyrophosphokinase activity; thiamine pyrophosphokinase activity
Parent terms: is a diphosphotransferase activity
Aspect: molecular function
Evidence codes: IBA biological aspect of ancestor; IDA direct assay; IEA electronic annotation

Genes annotated directly (1):
- TPK1 (thiamin pyrophosphokinase 1): enables, IDA PMID:11342111; IDA (part of thiamine diphosphate biosynthetic process; part of regulation of pyruvate decarboxylation to acetyl-CoA; has input thiamine(1+); has output thiamine(1+) diphosphate(3-)) PMID:38547260; IEA; IBA
